Organism: Candida dubliniensis CD36
Source: Gene Ontology annotations
Aspect: biological process
Evidence codes: IEA electronic annotation

Genes annotated directly (2):
- CDC14 (phosphoprotein phosphatase): acts upstream of or within, IEA
- GLC7 (type 1 serine/threonine-protein phosphatase catalytic subunit): acts upstream of or within, IEA

Further genes annotated to more specific terms (5):
- CDC28 (cyclin-dependent serine/threonine-protein kinase)
- CDC5 (polo kinase)
- CLB2 (B-type cyclin)
- CLB4 (B-type cyclin)
- IPL1 (aurora kinase)

GO term: positive regulation of attachment of mitotic spindle microtubules to kinetochore
Any process that activates or increases the frequency, rate or extent of attachment of spindle microtubules to kinetochore involved in mitotic sister chromatid segregation.
Identifier: GO:1902425
Synonyms: positive regulation of attachment of spindle microtubules to kinetochore involved in mitosis; positive regulation of attachment of spindle microtubules to kinetochore involved in mitotic sister chromatid segregation; positive regulation of attachment of spindle microtubules to mitotic chromosome; up regulation of attachment of spindle microtubules to kinetochore involved in mitosis; up regulation of attachment of spindle microtubules to kinetochore involved in mitotic sister chromatid segregation; up regulation of attachment of spindle microtubules to mitotic chromosome
Parent terms: is a positive regulation of attachment of spindle microtubules to kinetochore; is a regulation of attachment of mitotic spindle microtubules to kinetochore
Regulates: positively regulates attachment of mitotic spindle microtubules to kinetochore
Child terms with annotated genes: positive regulation of mitotic sister chromatid biorientation (6)
